Organism: Rattus norvegicus
Source: Gene Ontology annotations
Aspect: biological process
Further genes annotated only to more specific terms: 658
Evidence codes: IBA biological aspect of ancestor; IDA direct assay; IEA electronic annotation; ISO sequence orthology; ISS sequence or structural similarity

Genes annotated directly (12):
- Agrn (agrin): involved in, IEA
- Baiap2l2 (BAR/IMD domain containing adaptor protein 2 like 2): involved in, ISO
- Ccdc88a (coiled-coil and HOOK domain protein 88A): involved in, ISO
- Chp1 (calcineurin-like EF-hand protein 1): involved in, IDA PMID:14657246
- Cibar1 (CBY1 interacting BAR domain containing 1): involved in, IEA; ISO
- Cln3 (CLN3 lysosomal/endosomal transmembrane protein, battenin): acts upstream of or within, ISO | involved in, IEA
- Fchsd1 (FCH and double SH3 domains 1): involved in, IBA; IEA; ISO
- Fchsd2 (FCH and double SH3 domains 2): involved in, IBA; ISO
- Hip1r (huntingtin interacting protein 1 related): involved in, IEA; ISO
- Lpcat2 (lysophosphatidylcholine acyltransferase 2): involved in, ISS; ISO
- Mtss2 (MTSS I-BAR domain containing 2): acts upstream of or within, ISO | involved in, IBA
- Pmp2 (peripheral myelin protein 2): acts upstream of or within, ISO | involved in, IEA

Genes annotated directly: acts upstream of or within, ISO (11):
- Dhcr24 (24-dehydrocholesterol reductase)
- Cd2ap (CD2-associated protein)
- Atg7 (autophagy related 7)
- Crb1 (crumbs cell polarity complex component 1)
- Cnpy4 (canopy FGF signaling regulator 4)
- Selenon (selenoprotein N)
- Mbp (myelin basic protein)
- Snca (synuclein alpha)
- Josd1 (Josephin domain containing 1)
- Gnpat (glyceronephosphate O-acyltransferase)
- Ap3b1 (adaptor related protein complex 3 subunit beta 1)

Genes annotated directly: involved in, IBA (7):
Sar1b Sh3gl3 Tor1aip2 Sh3gl1 Sh3glb1 Tmem33 Sh3glb2

GO term: membrane organization
A process which results in the assembly, arrangement of constituent parts, or disassembly of a membrane. A membrane is a double layer of lipid molecules that encloses all cells, and, in eukaryotes, many organelles; may be a single or double lipid bilayer; also includes associated proteins.
Identifier: GO:0061024
Synonyms: cellular membrane organisation; cellular membrane organization; membrane organisation
Parent terms: is a cellular component organization
Child terms with annotated genes: postsynaptic membrane organization (34); phospholipid transfer to membrane (8); vesicle budding from membrane (68); nuclear envelope organization (49); mitochondrial membrane organization (56); plasma membrane organization (140); membrane invagination (61); membrane disassembly (8); membrane raft organization (28); protein transport within lipid bilayer (10); T-tubule organization (7); neuronal ion channel clustering (17); synaptic vesicle membrane organization (20); protein insertion into membrane (52); membrane fusion (127); midbody abscission (24); membrane assembly (60); nuclear membrane organization (35); membrane fission (14); endoplasmic reticulum membrane organization (17); regulation of membrane lipid distribution (79); presynaptic membrane organization (9); lysosomal membrane organization (8); membrane tubulation (9); membrane bending (4); trans-Golgi network membrane organization (2); intermembrane lipid transfer (48)
